Gene group: Beta catenin destruction complexes (DES)
Species: Drosophila melanogaster
Database: FlyBase gene groups
Identifier: FBgg0001810
Child terms with annotated genes: Beta catenin destruction complex apc2 variant (DES-C2) (4); Beta catenin destruction complex apc variant (DES-C) (4)

Beta catenin destruction complex apc2 variant (DES-C2) (4):
Apc2, Axn, CkIalpha, sgg

Beta catenin destruction complex apc variant (DES-C) (4):
Apc, Axn, CkIalpha, sgg
